Set: Anuria
Species: Homo sapiens
Database: Harmonizome dataset CTD Gene-Disease Associations
Link: http://ctdbase.org/detail.go?type=disease&acc=MESH:D001002
Set type: disease
Association: gene-disease associations by manual literature curation
Measurement: association by literature curation

Genes (263):
ALB PLAU AGT TNF IL1B CASP3 IL6 CCL2 CAT CXCL8 BAX VEGFA FOS NOS2 RELA TGFB1 MAPK3 SERPINE1 BCL2 CYP3A4 MAPK1 HMOX1 CASP8 ICAM1 ABCB1
TP53 JUN SOD2 MMP9 EGR1 SLC22A8 SLC22A6 NFKBIA EDN1 AKT1 MYC BCL2L1 MPO ABCC4 PTGS2 MMP2 CCN2 CYP2C9 IFNG FAS IL1A FGF2 DDIT3 PPARA CYP2E1
NR3C1 REN CCL3 SLC22A7 PRKCB ABCC2 NFKB1 PLAT EDNRB CASP9 GSK3B CXCL1 GSTP1 NOS3 CASP1 VCAM1 CYCS ABCB11 UGT1A1 CDKN1A CRP CCL5 IL10 ABCC3 COL3A1
NPPA LEP CDH1 IGF1R COL1A1 PPARG CES2 SELL CALR STAT3 TNFRSF1A ABCC1 THBS1 CYBA CYP1A1 HSPA8 GDF15 CXCL2 CLU TIMP1 GADD45A DUSP1 CDKN1B UNG MAPK8
HSPA1A HSPA5 KLF4 UGT1A6 CD44 RB1 EGF SLC22A1 MBP AQP2 TRIM28 NOS1 DHFR S100A9 SELP SLC22A2 IL18 CYBB TLR4 EGFR NPPB CFLAR SLC22A9 FASLG SRXN1
NQO1 MRM2 PPP1R15A NPY SAT1 MDM2 POR E2F1 CXCL10 MGLL ATF4 DPYSL2 GPT ATM PCNA SOD1 ACE UCP2 GSN BTG1 NR1I3 CDC6 UGT1A8 NR1I2 CP
MAPK14 PARP1 FGFR1 GPX1 ACIN1 CYP2C8 AVP CALCA SRC RFC1 JUND S100A11 CTNNB1 PF4 CYP1A2 SPP1 DNAJB5 ATP2A2 CASP7 G6PD SLC1A5 APOE GSR EPO GPX2
APAF1 PTK2 VIM NRF1 KNG1 APOB SCD CCNG1 CYP1B1 ASNS PPARGC1A CCN1 ODC1 CCNB1 SARS1 NAB1 UGT1A9 ABCG2 GPX3 SLC47A1 SLC12A1 SPHK1 TIPIN LPL BAK1
TUBA1A CAPN2 GSTM1 CCND1 SPTLC2 SNCA HAVCR1 CCNE1 TRIM16 PTGS1 PLAUR PER2 CYC1 DDX5 PDCD5 HGF IGFBP1 CDC42 BTG2 PRL UCHL1 BAG3 EIF4B NFE2L1 ID2
HDAC4 DDR1 C3 DRAP1 CYP2D6 SCARB1 MYH7 IL2 BIN1 CDK2 TIMP2 IL12B PSMC3IP ATF3 FN1 CTSD MAP4K4 UGT1A3 GLIPR1 ATP1A1 ENC1 TNFRSF10B PDE4B ARL6IP5 GLDC
KPNB1 IFRD1 B2M POMC PXN SLC10A1 MSMO1 NRP1 UTP3 MCM6 RAF1 IGFBP3 EIF2AK3
